# autosomal dominant intellectual developmental disorder 5

Organism: Homo sapiens
Source: Rat Genome Database disease ontology annotations
Evidence codes: EXP inferred from experiment; IAGP association of genotype and phenotype

An autosomal dominant intellectual developmental disorder that has material basis in an autosomal dominant mutation of the SYNGAP1 gene on chromosome 6p21.32.

Genes annotated directly (2):
- SYNGAP1 (synaptic Ras GTPase activating protein 1): EXP from CTD; IAGP from ClinVar; IAGP from OMIM; 7 more
- SYNGAP1-AS1 (SYNGAP1 antisense RNA 1): IAGP from ClinVar PMID:23161826; IAGP from ClinVar PMID:25741868; IAGP from ClinVar PMID:28492532

Identifier: DOID:0070035
Synonyms: autosomal dominant mental retardation 5; autosomal dominant non-syndromic intellectual disability 5; INTELLECTUAL DISABILITY, AUTOSOMAL DOMINANT 5; MRD5; SYNGAP1-RELATED CONDITION; SYNGAP1-RELATED DEVELOPMENTAL AND EPILEPTIC ENCEPHALOPATHY
Parent terms: is a autosomal dominant intellectual developmental disorder
